Organism: Homo sapiens
Source: ChEA3 tissue library, lymphatic
Content: genes co-expressed with the factor in samples of this tissue

Co-expressed genes (300):
SYT11, CSF2RB, HMSD, MTHFD2, KIAA1217, ALOX5AP, BHLHE40, PGD, MMP13, IVNS1ABP, LDHA, HAVCR2, CCR1, GBP2, TANK, SLAMF7, CRISPLD1, FBXO6, SUSD6, GPR84, PSMB2, SUPV3L1, DRAXIN, SFXN1, CSTF2,
AF165138.7, CTC-571O20.1, SLAMF1, GZMA, PTGER3, ERI1, LIMK2, PALM2AKAP2, LTA, ARPC2, CCNA1, NARF, COXFA4L3, SMCO4, GOLGA8Q, XRCC1, IL33R, MAD2L2, RAB8A, PGK1, GPI, BAK1, CYTIP, SYNGR3, IFNG,
ALDOA, GLRXP3, CD86, AK2, MSC, FASLG, IL2RB, ETV7, SV2A, PAK1, DNAI3, PKM, ENO1, CCR5, ACP7, FOXB1, ADAM19, YARS1, PTTG1, GZMB, LRRC15, TPI1P4, MARS1, SLC25A44, TPI1,
CDCP1, RPL32P9, ADGRG3, ISOC1, SMPD4, RP11-149F8.3, EIF2B4, CEND1, PDE1B, CYP27B1, IRF5, PGAM1, RRM2, LHX1, GYG1, RAB27A, RAB33A, NDFIP2, SCAMP2, AURKA, UCP2, PSAT1P1, NCAM1, P4HA1, LOC102723475,
LILRB4, FUT8, CD274, CASP3, RP11-154D3.1, MMP3, SPRED2, NOD2, PIK3CG, MTM1, BLTP3B, IL2RA, GAPDH, FCER1G, CD53, RNF157, KLRC1, POC1B, RHOG, WARS1, TIFA, HPRT1, SLC39A8, PSMD14, B4GALNT1,
TK1, MRPS6, NUDT5, NUP62, GOLGA8IP, TRIM32, MTX1LP, ARID3B, STAMBPL1, LINC02694, BBS12, VCF1, TRAFD1, RP11-665E10.5, NKG7, RHEBL1, KIF2A, TTLL4, AD000671.6, GAPDHP74, PODNL1, LACC1, MR1, TNF, PSTPIP2,
ASNSP1, CCL1, OGDH, RP1-102E24.9, SLC29A3, CYP26A1, PSME2, CDCA5, NUDT6, ACAA2, TAP1, GYS1, SYNGR2, CREB3, IL1A, CLEC6A, MILR1, ALAS1, RAB39B, GINS2, CDKN3, CASR, NUBP1, KCNE1, OR5B21,
RP11-1053O12.1, RP11-298A10.2, SHMT2, USB1, IL15RA, SLC35D1, CISH, RFC4, PLEK, AFF2, ANTXR2, FEN1, SLC41A2, TBP, ADAM12, CABLES2, TNFRSF18, PSME3, AC006153.3, RP11-546B8.1, CCND2, AC010141.8, APOBEC3G, AURKB, NDUFB8P2,
OSM, PPA1, ILDR1, NDE1, TGM5, DEFB117, IFI30, CTD-2587H24.1, ACTBP14, DHFRP1, ADPRH, RBMY2HP, GDE1, SMIM9, INSL3, HROB, LCP1, RP11-423F24.3, WDR41, MYCBP, CD82, PCYT1A, NCAPH, RLIMP1, ARHGEF3,
PKMP5, DPP4, TMEM179B, CTD-2355J17.2, MINDY1, CALML4, ARHGEF39, SINHCAFP1, GPAT3, ENO1P1, SERPINB8, PGS1, RP11-762I7.5, ANP32E, BCL2L12, SNAP47, CTLA4, HOXB5, CIMIP2B, RGS6, PIM1, PLIN2, TPGS2, ALDOC, AUNIP,
OR9I3P, RP11-815N9.2, SLC28A3, MYO1G, TMEM69, SH3BGRL3, PSMA6, TTF2, EIF4EBP2, RP11-423E7.1, ARX, TMBIM6, CCL3, HIRAP1, TYROBP, NAGA, UTP15, RFFL, GRPEL2P3, RP11-111E14.2, CKLF, CTBP2P6, DNAJB11, GINS1, FARSA,
RP11-139G7.1, PLAU, ITGAM, CH507-236L23.4, IL32, AC011513.3, RPS29P2, SHCBP1, GAPDHP21, KLK11, CTHRC1P1, KRT18P41, USP39, CTSH, SPC25, TNPO1P1, TMEM138, ZBED10P, GBP4, CBX3P6, ADGRG5, CA13, BLVRA, DERL1, RP11-588L15.1

Transcription factor: VDR (vitamin D receptor)
